Organism: Homo sapiens
Source: Enrichr library Cancer Cell Line Encyclopedia
Set type: genes highly expressed in a cancer cell line relative to other lines
Resource: https://portals.broadinstitute.org/ccle/home

Genes (298):
MAGEL2 IL23A LOC100134361 SLC32A1 DDX25 BEST3 ARX SEPTIN4 FOXG1 SPOCK3 PTPRT LOC100507186 ISL1 FAM222A KALRN LOC728052 SYN3 TIGD3 TMEM151B LOC283070 MTURN AKAP5 SLC18A1 PAXBP1-AS1 CYYR1
ST6GAL2 LOC100506245 FZD9 ATP4A PURG MTCL3 DRAXIN SEPTIN3 MEX3B FGF14 KCNA1 KCNT2 ELAVL3 PRSS3P2 LRRC75A C9orf72 DACH2 C2CD4C LOC100506827 SRCIN1 SBK1 KIF5C DDC NKAIN2 C1QTNF4
RNF183 MYO3A CD47 CR1L INPPL1 WSCD1 PAK5 LOC100507218 LOC100507560 GABRB3 FAM131B DLX6 CFAP276 RUNDC3A FRAS1 SPMIP6 PAK3 RCOR2 DYNC1I1 PCP4 MYT1L RASGEF1B SNAP91 ADCY1 SLC38A11
PCSK2 EFS CDK5R1 ADGRL3 FRY-AS1 ST8SIA3 MGC16275 GNG8 CDH8 ASCL1 LHX8 ATOH7 SHC2 NALF1 TRAV24 HEPACAM2 ZNF554 B3GAT1 BRINP1 YPEL1 TMEM121B DCX NOL4 FBN3 TFF3
CXXC4 LMO3 MEGF11 FLJ22184 LOC100128511 ADCY5 INSM1 HOXB5 GDAP1L1 ST18 LOC441869 SRSF12 KCNC1 RAB3A TRAF3IP2-AS1 ACTL6B FOLR2 IGSF9 LOC100507353 FLRT1 PVALB KLF14 CACNA1B RBFOX1 NGB
SFTA3 CHD5 RIPPLY3 SLC35D3 TCERG1L MAPT WNT11 CLSTN2 TMEM35A CELF4 TLE2 TAFA1 ELAVL4 SOX1 VEZF1 PROX1 MEIOB NELL1 SHD PCDHB4 DLX5 TMEM169 TAFA4 SEC22A CACNA1E
SULT4A1 MESP1 COL22A1 TMEM108 SP8 SAXO5 PHYHIPL MAST1 NKX2-2 ATP4B SV2B CELF5 DUSP26 GPR6 NRTN CRMP1 SEZ6L KISS1R LOC728978 TMOD2 USHBP1 RGS16 DLG2 MT3 MCTP2
FAM110B PGAM2 EXTL3 LOC100505920 SDK2 PALM BARX1 NAPB CDKAL1 SCGN PIPOX OLA1 PLD5 SOX11 DLK1 SCN2A NOS1AP NPPA PDZD4 LINC00261 SHISA8 MYT1 SCGB1D2 GADD45G MSI1
MIAT EMILIN3 NCAN ZNF536 LRP2BP FOXA2 GNAO1 RHBDL3 MORN5 GAD2 SCG3 LOC283481 KCNH3 LINC01551 SVBP NMNAT3 EPB41L4B LOC100505832 SORCS3 SH3GL2 MARCHF1 FIMP1 STXBP5L ZNF713 KHDRBS2
SEZ6 ALKAL2 CDK5R2 LOC100190938 SNCAIP CAMK1D ELAVL1 ZMAT4 CASTOR3P TMEM178A NRXN1 LHX6 TRMT9B RFX4 GRP NRSN1 RIMKLA TCEAL2 RMST FAM3B IFT57 CRYBA2 TAFA5 SRPK3 ZNF483
MAP6 GNG4 LGSN SCN3A ENHO NYAP1 GSK3B ATP6V1C2 LOC100506798 DGKB VPS37D GLDN STMN2 GRIA1 RTN1 TAGLN3 KCTD16 TULP4 CEP41 FEV KLHDC10 ST8SIA5 MS4A8 FXYD6 KCNMB2
PPM1E CLDN5 RAPGEF4 WIPF3 CNOT6L ZNF491 MIR7-3HG DMRTA2 ATCAY CACNA1A ETV2 RASL11B DUSP8 CRABP1 RAMP2 TRIM36 LOC283404 CPEB3 HCN3 TLCD3B NAT16 ARK2C CRB1

Set: CORL51 LUNG
